Organism: Homo sapiens
Source: Alliance of Genome Resources disease annotations
Evidence codes: IAGP association of genotype and phenotype; IEP expression pattern

Associated genes (2):
- IL3 (interleukin 3): marker, IEP PMID:21175248
- STAT4 (signal transducer and activator of transcription 4): implicated, IAGP PMID:22718836

Disease: genital herpes
A herpes simplex that results in infection located in genital system, or located in rectum, has material basis in Human herpesvirus 1 (Simplexvirus humanalpha1) or 2 (Simplexvirus humanalpha2), which is transmitted by sexual contact. The infection has symptom sores, has symptom fever, and has symptom swollen glands.
Identifier: DOID:8704
Synonyms: genital herpes simplex; herpes genitalia; herpes genitalis; Herpes Simplex Virus Genital Infection; venereal herpes; virus-genital herpes
Parent terms: is a herpes simplex; is a Viral Sexually Transmitted Diseases
